# negative regulation of complement-dependent cytotoxicity

Organism: Canis lupus familiaris
Source: Gene Ontology annotations
Aspect: biological process
Evidence codes: IEA electronic annotation; ISS sequence or structural similarity

Any process that stops, prevents or reduces the frequency, rate or extent of complement-dependent cytotoxicity.

Genes annotated directly (2):
- CLU (clusterin): involved in, IEA; ISS
- IL13 (interleukin 13): involved in, IEA

Identifier: GO:1903660
Synonyms: down regulation of complement-dependent cytotoxicity; down-regulation of complement-dependent cytotoxicity; downregulation of complement-dependent cytotoxicity
Parent terms: is a negative regulation of cell killing; is a regulation of complement-dependent cytotoxicity
Regulates: negatively regulates complement-dependent cytotoxicity
